# Generalized Glycogen Storage Disease Of Infants

Organism: Homo sapiens
Source: Harmonizome dataset DisGeNET Gene-Disease Associations
Set type: disease
Association: gene-disease associations curated from genetic association studies
Measurement: genetic association by data aggregation from genome-wide association and other genetic association studies

Genes (47):
SLC17A5 IDUA AMD1 GBE1 DHFR UGT1A4 UGT1A9 ACTN3 GLA GYG1 SOD1 G6PC1 DES UGT1A7 IKZF2 RYR1 CCDC40 ARSB UGT1A10 ELF3 MSTN IGF2R UGT1A3 IDS PIK3R4
SI MGAM TNNT2 UGT1A6 GAA STBD1 SFN IGFALS UGT1A5 TNF TFEB TTR UGT1A8 MT-ND5 UGT1A1 CPT2 FUT1 PRKAG2 ACE GALC NFE2L2 LAMP2

Link: https://www.disgenet.org/browser/0/1/0/C0342751
